# intracellular iron ion homeostasis (GO:0006879)

Organism: Homo sapiens
Source: miEAA, GO Annotations indirect mature

microRNAs (935):
hsa-let-7a-5p, hsa-let-7b-5p, hsa-let-7c-5p, hsa-let-7d-5p, hsa-let-7e-5p, hsa-let-7f-5p, hsa-let-7g-5p, hsa-let-7i-5p, hsa-miR-1-3p, hsa-miR-100-5p, hsa-miR-101-3p, hsa-miR-103a-3p, hsa-miR-103b, hsa-miR-106a-5p, hsa-miR-106b-5p, hsa-miR-10a-3p, hsa-miR-10a-5p, hsa-miR-10b-5p, hsa-miR-1179, hsa-miR-1183, hsa-miR-1184, hsa-miR-1193, hsa-miR-1199-3p, hsa-miR-1203, hsa-miR-1205,
hsa-miR-122-5p, hsa-miR-1224-3p, hsa-miR-1226-3p, hsa-miR-1226-5p, hsa-miR-1227-3p, hsa-miR-1228-3p, hsa-miR-1231, hsa-miR-1233-5p, hsa-miR-1236-3p, hsa-miR-1237-5p, hsa-miR-1238-5p, hsa-miR-124-3p, hsa-miR-1247-3p, hsa-miR-1247-5p, hsa-miR-1248, hsa-miR-1251-3p, hsa-miR-1252-3p, hsa-miR-1252-5p, hsa-miR-1257, hsa-miR-125a-3p, hsa-miR-125a-5p, hsa-miR-125b-5p, hsa-miR-126-5p, hsa-miR-1260b, hsa-miR-1262,
hsa-miR-1266-5p, hsa-miR-1270, hsa-miR-1271-3p, hsa-miR-1273h-5p, hsa-miR-1277-5p, hsa-miR-128-3p, hsa-miR-1283, hsa-miR-1285-3p, hsa-miR-1285-5p, hsa-miR-1286, hsa-miR-129-2-3p, hsa-miR-129-5p, hsa-miR-1291, hsa-miR-1292-3p, hsa-miR-1292-5p, hsa-miR-1294, hsa-miR-1299, hsa-miR-1301-3p, hsa-miR-1304-3p, hsa-miR-1304-5p, hsa-miR-1307-3p, hsa-miR-130a-3p, hsa-miR-130b-3p, hsa-miR-130b-5p, hsa-miR-1321,
hsa-miR-133a-3p, hsa-miR-134-5p, hsa-miR-135a-5p, hsa-miR-135b-5p, hsa-miR-136-5p, hsa-miR-138-1-3p, hsa-miR-139-3p, hsa-miR-142-3p, hsa-miR-142-5p, hsa-miR-144-3p, hsa-miR-144-5p, hsa-miR-145-5p, hsa-miR-1468-3p, hsa-miR-146a-3p, hsa-miR-146a-5p, hsa-miR-146b-5p, hsa-miR-147a, hsa-miR-147b-3p, hsa-miR-148a-3p, hsa-miR-148a-5p, hsa-miR-148b-3p, hsa-miR-149-3p, hsa-miR-150-5p, hsa-miR-151a-3p, hsa-miR-151a-5p,
hsa-miR-152-5p, hsa-miR-1537-3p, hsa-miR-154-5p, hsa-miR-155-5p, hsa-miR-15a-5p, hsa-miR-15b-5p, hsa-miR-16-2-3p, hsa-miR-16-5p, hsa-miR-17-3p, hsa-miR-17-5p, hsa-miR-181a-5p, hsa-miR-181b-5p, hsa-miR-181c-5p, hsa-miR-181d-5p, hsa-miR-182-3p, hsa-miR-182-5p, hsa-miR-1827, hsa-miR-183-5p, hsa-miR-184, hsa-miR-185-5p, hsa-miR-186-3p, hsa-miR-186-5p, hsa-miR-187-3p, hsa-miR-188-5p, hsa-miR-18a-3p,
hsa-miR-18a-5p, hsa-miR-18b-5p, hsa-miR-1908-3p, hsa-miR-1908-5p, hsa-miR-1909-5p, hsa-miR-190a-3p, hsa-miR-1910-3p, hsa-miR-192-5p, hsa-miR-193b-3p, hsa-miR-193b-5p, hsa-miR-194-3p, hsa-miR-195-3p, hsa-miR-195-5p, hsa-miR-196a-3p, hsa-miR-196a-5p, hsa-miR-196b-3p, hsa-miR-196b-5p, hsa-miR-197-3p, hsa-miR-1976, hsa-miR-199a-3p, hsa-miR-199a-5p, hsa-miR-199b-3p, hsa-miR-19a-3p, hsa-miR-19b-1-5p, hsa-miR-19b-2-5p,
hsa-miR-19b-3p, hsa-miR-200a-3p, hsa-miR-200b-3p, hsa-miR-200c-3p, hsa-miR-200c-5p, hsa-miR-202-3p, hsa-miR-203a-3p, hsa-miR-203b-3p, hsa-miR-204-3p, hsa-miR-204-5p, hsa-miR-205-5p, hsa-miR-206, hsa-miR-20a-5p, hsa-miR-20b-5p, hsa-miR-21-5p, hsa-miR-210-3p, hsa-miR-2113, hsa-miR-2114-3p, hsa-miR-2117, hsa-miR-212-3p, hsa-miR-212-5p, hsa-miR-214-5p, hsa-miR-215-5p, hsa-miR-216a-3p, hsa-miR-216b-3p,
hsa-miR-217-5p, hsa-miR-218-5p, hsa-miR-219b-3p, hsa-miR-22-3p, hsa-miR-221-3p, hsa-miR-222-3p, hsa-miR-222-5p, hsa-miR-223-5p, hsa-miR-224-5p, hsa-miR-2392, hsa-miR-23a-3p, hsa-miR-24-3p, hsa-miR-2467-3p, hsa-miR-25-3p, hsa-miR-25-5p, hsa-miR-2681-5p, hsa-miR-2682-5p, hsa-miR-26a-5p, hsa-miR-26b-5p, hsa-miR-27a-3p, hsa-miR-27a-5p, hsa-miR-27b-3p, hsa-miR-2861, hsa-miR-297, hsa-miR-299-3p,
hsa-miR-299-5p, hsa-miR-29a-3p, hsa-miR-29b-3p, hsa-miR-29c-3p, hsa-miR-301a-3p, hsa-miR-301a-5p, hsa-miR-301b-3p, hsa-miR-301b-5p, hsa-miR-302a-5p, hsa-miR-302b-5p, hsa-miR-302c-5p, hsa-miR-302d-5p, hsa-miR-302f, hsa-miR-3065-3p, hsa-miR-3074-5p, hsa-miR-30a-3p, hsa-miR-30a-5p, hsa-miR-30b-3p, hsa-miR-30b-5p, hsa-miR-30c-1-3p, hsa-miR-30c-2-3p, hsa-miR-30c-5p, hsa-miR-30d-3p, hsa-miR-30d-5p, hsa-miR-30e-3p,
hsa-miR-30e-5p, hsa-miR-31-3p, hsa-miR-31-5p, hsa-miR-3118, hsa-miR-3119, hsa-miR-3121-3p, hsa-miR-3121-5p, hsa-miR-3122, hsa-miR-3123, hsa-miR-3124-3p, hsa-miR-3125, hsa-miR-3126-5p, hsa-miR-3127-3p, hsa-miR-3129-5p, hsa-miR-3130-3p, hsa-miR-3133, hsa-miR-3135b, hsa-miR-3136-5p, hsa-miR-3137, hsa-miR-3140-3p, hsa-miR-3143, hsa-miR-3144-5p, hsa-miR-3147, hsa-miR-3148, hsa-miR-3151-3p,
hsa-miR-3152-3p, hsa-miR-3157-5p, hsa-miR-3158-5p, hsa-miR-3159, hsa-miR-3163, hsa-miR-3165, hsa-miR-3170, hsa-miR-3180-5p, hsa-miR-3183, hsa-miR-3185, hsa-miR-3187-5p, hsa-miR-3190-5p, hsa-miR-3191-3p, hsa-miR-3192-3p, hsa-miR-3192-5p, hsa-miR-3199, hsa-miR-320a-3p, hsa-miR-320b, hsa-miR-320e, hsa-miR-323a-3p, hsa-miR-324-3p, hsa-miR-331-3p, hsa-miR-335-5p, hsa-miR-338-3p, hsa-miR-339-5p,
hsa-miR-33a-5p, hsa-miR-33b-5p, hsa-miR-340-5p, hsa-miR-342-3p, hsa-miR-342-5p, hsa-miR-345-3p, hsa-miR-34a-3p, hsa-miR-34a-5p, hsa-miR-34b-3p, hsa-miR-34b-5p, hsa-miR-34c-5p, hsa-miR-3529-3p, hsa-miR-3606-3p, hsa-miR-3609, hsa-miR-361-5p, hsa-miR-3612, hsa-miR-3613-3p, hsa-miR-3613-5p, hsa-miR-3614-5p, hsa-miR-3617-5p, hsa-miR-3622a-3p, hsa-miR-3622b-3p, hsa-miR-3649, hsa-miR-3651, hsa-miR-3652,
hsa-miR-365a-3p, hsa-miR-365b-3p, hsa-miR-3661, hsa-miR-3662, hsa-miR-3663-5p, hsa-miR-3664-3p, hsa-miR-3665, hsa-miR-3666, hsa-miR-3667-3p, hsa-miR-3667-5p, hsa-miR-3671, hsa-miR-3672, hsa-miR-3674, hsa-miR-3675-3p, hsa-miR-3678-3p, hsa-miR-3680-5p, hsa-miR-3681-3p, hsa-miR-3682-5p, hsa-miR-3689a-3p, hsa-miR-3689b-3p, hsa-miR-3689c, hsa-miR-369-3p, hsa-miR-370-5p, hsa-miR-3714, hsa-miR-371a-3p,
hsa-miR-371a-5p, hsa-miR-371b-5p, hsa-miR-372-5p, hsa-miR-373-3p, hsa-miR-373-5p, hsa-miR-374a-5p, hsa-miR-374b-5p, hsa-miR-375-3p, hsa-miR-377-3p, hsa-miR-377-5p, hsa-miR-378a-3p, hsa-miR-378a-5p, hsa-miR-379-3p, hsa-miR-380-3p, hsa-miR-383-3p, hsa-miR-383-5p, hsa-miR-3910, hsa-miR-3913-5p, hsa-miR-3916, hsa-miR-3919, hsa-miR-3921, hsa-miR-3924, hsa-miR-3925-5p, hsa-miR-3926, hsa-miR-3927-3p,
hsa-miR-3929, hsa-miR-3934-3p, hsa-miR-3934-5p, hsa-miR-3973, hsa-miR-410-3p, hsa-miR-411-3p, hsa-miR-411-5p, hsa-miR-412-3p, hsa-miR-421, hsa-miR-423-3p, hsa-miR-423-5p, hsa-miR-4251, hsa-miR-4252, hsa-miR-4257, hsa-miR-4262, hsa-miR-4263, hsa-miR-4265, hsa-miR-4267, hsa-miR-4268, hsa-miR-4269, hsa-miR-4276, hsa-miR-4284, hsa-miR-4286, hsa-miR-4289, hsa-miR-429,
hsa-miR-4292, hsa-miR-4295, hsa-miR-4296, hsa-miR-4297, hsa-miR-4306, hsa-miR-4316, hsa-miR-4322, hsa-miR-4327, hsa-miR-4421, hsa-miR-4423-5p, hsa-miR-4425, hsa-miR-4426, hsa-miR-4430, hsa-miR-4432, hsa-miR-4433b-3p, hsa-miR-4436a, hsa-miR-4436b-3p, hsa-miR-4439, hsa-miR-4443, hsa-miR-4446-3p, hsa-miR-4446-5p, hsa-miR-4448, hsa-miR-4451, hsa-miR-4455, hsa-miR-4458,
hsa-miR-4468, hsa-miR-4471, hsa-miR-4478, hsa-miR-4485-5p, hsa-miR-4487, hsa-miR-4488, hsa-miR-4492, hsa-miR-4495, hsa-miR-4496, hsa-miR-4498, hsa-miR-449a, hsa-miR-449b-3p, hsa-miR-449b-5p, hsa-miR-449c-5p, hsa-miR-4500, hsa-miR-4509, hsa-miR-450a-1-3p, hsa-miR-4510, hsa-miR-4511, hsa-miR-4514, hsa-miR-4517, hsa-miR-4518, hsa-miR-451a, hsa-miR-451b, hsa-miR-452-5p,
hsa-miR-4521, hsa-miR-4524a-3p, hsa-miR-4528, hsa-miR-4530, hsa-miR-4536-5p, hsa-miR-4537, hsa-miR-4539, hsa-miR-454-3p, hsa-miR-455-3p, hsa-miR-4632-5p, hsa-miR-4635, hsa-miR-4638-5p, hsa-miR-4639-5p, hsa-miR-4640-5p, hsa-miR-4644, hsa-miR-4646-5p, hsa-miR-4647, hsa-miR-4649-3p, hsa-miR-4651, hsa-miR-4652-5p, hsa-miR-4653-5p, hsa-miR-4655-5p, hsa-miR-4658, hsa-miR-4659a-5p, hsa-miR-4659b-5p,
hsa-miR-4662b, hsa-miR-4664-5p, hsa-miR-4666b, hsa-miR-4667-5p, hsa-miR-4668-5p, hsa-miR-4670-3p, hsa-miR-4670-5p, hsa-miR-4677-3p, hsa-miR-4680-5p, hsa-miR-4684-5p, hsa-miR-4690-3p, hsa-miR-4691-3p, hsa-miR-4691-5p, hsa-miR-4692, hsa-miR-4695-5p, hsa-miR-4696, hsa-miR-4697-5p, hsa-miR-4698, hsa-miR-4699-3p, hsa-miR-4700-5p, hsa-miR-4701-3p, hsa-miR-4704-5p, hsa-miR-4705, hsa-miR-4713-5p, hsa-miR-4716-5p,
hsa-miR-4720-3p, hsa-miR-4721, hsa-miR-4722-3p, hsa-miR-4722-5p, hsa-miR-4723-3p, hsa-miR-4725-5p, hsa-miR-4726-3p, hsa-miR-4726-5p, hsa-miR-4727-3p, hsa-miR-4728-5p, hsa-miR-4731-3p, hsa-miR-4732-5p, hsa-miR-4733-5p, hsa-miR-4735-3p, hsa-miR-4736, hsa-miR-4738-3p, hsa-miR-4739, hsa-miR-4740-3p, hsa-miR-4740-5p, hsa-miR-4742-3p, hsa-miR-4742-5p, hsa-miR-4744, hsa-miR-4747-5p, hsa-miR-4752, hsa-miR-4753-3p,
hsa-miR-4754, hsa-miR-4755-3p, hsa-miR-4755-5p, hsa-miR-4756-5p, hsa-miR-4757-5p, hsa-miR-4758-5p, hsa-miR-4760-3p, hsa-miR-4760-5p, hsa-miR-4761-3p, hsa-miR-4762-5p, hsa-miR-4766-5p, hsa-miR-4768-3p, hsa-miR-4772-3p, hsa-miR-4772-5p, hsa-miR-4775, hsa-miR-4776-3p, hsa-miR-4777-5p, hsa-miR-4780, hsa-miR-4781-3p, hsa-miR-4783-5p, hsa-miR-4786-3p, hsa-miR-4786-5p, hsa-miR-4789-5p, hsa-miR-4790-3p, hsa-miR-4793-3p,
hsa-miR-4795-3p, hsa-miR-4796-3p, hsa-miR-4797-5p, hsa-miR-4799-5p, hsa-miR-4801, hsa-miR-4802-3p, hsa-miR-4803, hsa-miR-4804-3p, hsa-miR-483-3p, hsa-miR-484, hsa-miR-485-3p, hsa-miR-485-5p, hsa-miR-486-3p, hsa-miR-487b-3p, hsa-miR-488-3p, hsa-miR-489-3p, hsa-miR-491-3p, hsa-miR-494-3p, hsa-miR-5000-3p, hsa-miR-5001-5p, hsa-miR-5002-3p, hsa-miR-5003-5p, hsa-miR-5006-3p, hsa-miR-5007-3p, hsa-miR-5008-5p,
hsa-miR-500b-3p, hsa-miR-501-3p, hsa-miR-5010-3p, hsa-miR-5011-5p, hsa-miR-502-3p, hsa-miR-504-5p, hsa-miR-5047, hsa-miR-506-3p, hsa-miR-508-5p, hsa-miR-510-3p, hsa-miR-512-5p, hsa-miR-513a-3p, hsa-miR-513a-5p, hsa-miR-513b-5p, hsa-miR-513c-3p, hsa-miR-513c-5p, hsa-miR-514a-3p, hsa-miR-514b-3p, hsa-miR-514b-5p, hsa-miR-515-5p, hsa-miR-516a-5p, hsa-miR-5189-5p, hsa-miR-518a-5p, hsa-miR-518d-5p, hsa-miR-518e-5p,
hsa-miR-518f-5p, hsa-miR-5192, hsa-miR-5193, hsa-miR-5195-5p, hsa-miR-5196-5p, hsa-miR-5197-5p, hsa-miR-519a-3p, hsa-miR-519a-5p, hsa-miR-519b-3p, hsa-miR-519b-5p, hsa-miR-519c-3p, hsa-miR-519c-5p, hsa-miR-519d-3p, hsa-miR-519d-5p, hsa-miR-519e-5p, hsa-miR-520a-5p, hsa-miR-520c-5p, hsa-miR-520g-3p, hsa-miR-520g-5p, hsa-miR-520h, hsa-miR-522-3p, hsa-miR-522-5p, hsa-miR-523-5p, hsa-miR-525-5p, hsa-miR-526a-5p,
hsa-miR-526b-3p, hsa-miR-527, hsa-miR-541-5p, hsa-miR-545-5p, hsa-miR-548a-3p, hsa-miR-548aa, hsa-miR-548ag, hsa-miR-548ah-5p, hsa-miR-548ai, hsa-miR-548aj-5p, hsa-miR-548ap-3p, hsa-miR-548ar-3p, hsa-miR-548au-3p, hsa-miR-548av-5p, hsa-miR-548aw, hsa-miR-548az-3p, hsa-miR-548az-5p, hsa-miR-548ba, hsa-miR-548c-3p, hsa-miR-548e-3p, hsa-miR-548f-3p, hsa-miR-548f-5p, hsa-miR-548g-5p, hsa-miR-548k, hsa-miR-548m,
hsa-miR-548n, hsa-miR-548s, hsa-miR-548t-3p, hsa-miR-548t-5p, hsa-miR-548x-5p, hsa-miR-550a-3-5p, hsa-miR-550a-3p, hsa-miR-550a-5p, hsa-miR-551b-5p, hsa-miR-556-5p, hsa-miR-5579-5p, hsa-miR-5580-3p, hsa-miR-5581-5p, hsa-miR-5582-3p, hsa-miR-5583-3p, hsa-miR-5588-3p, hsa-miR-559, hsa-miR-5590-3p, hsa-miR-5590-5p, hsa-miR-5591-3p, hsa-miR-561-3p, hsa-miR-567, hsa-miR-568, hsa-miR-5680, hsa-miR-5681a,
hsa-miR-5685, hsa-miR-5690, hsa-miR-5692a, hsa-miR-5692b, hsa-miR-5692c, hsa-miR-5693, hsa-miR-5694, hsa-miR-5695, hsa-miR-5699-3p, hsa-miR-570-3p, hsa-miR-570-5p, hsa-miR-5701, hsa-miR-574-3p, hsa-miR-574-5p, hsa-miR-577, hsa-miR-580-3p, hsa-miR-582-5p, hsa-miR-586, hsa-miR-589-5p, hsa-miR-590-3p, hsa-miR-593-3p, hsa-miR-595, hsa-miR-596, hsa-miR-597-3p, hsa-miR-599,
hsa-miR-601, hsa-miR-605-5p, hsa-miR-6069, hsa-miR-607, hsa-miR-6070, hsa-miR-6072, hsa-miR-6076, hsa-miR-6079, hsa-miR-608, hsa-miR-6082, hsa-miR-6083, hsa-miR-6086, hsa-miR-609, hsa-miR-610, hsa-miR-612, hsa-miR-6126, hsa-miR-6127, hsa-miR-6128, hsa-miR-6129, hsa-miR-6130, hsa-miR-6131, hsa-miR-6133, hsa-miR-615-3p, hsa-miR-616-3p, hsa-miR-616-5p,
hsa-miR-6165, hsa-miR-619-5p, hsa-miR-620, hsa-miR-622, hsa-miR-623, hsa-miR-624-3p, hsa-miR-627-5p, hsa-miR-629-3p, hsa-miR-631, hsa-miR-636, hsa-miR-637, hsa-miR-640, hsa-miR-641, hsa-miR-642b-5p, hsa-miR-6499-3p, hsa-miR-650, hsa-miR-6500-3p, hsa-miR-6501-3p, hsa-miR-6501-5p, hsa-miR-6502-3p, hsa-miR-6506-5p, hsa-miR-6507-3p, hsa-miR-6508-5p, hsa-miR-651-3p, hsa-miR-6511a-5p,
hsa-miR-6512-3p, hsa-miR-6513-5p, hsa-miR-6514-3p, hsa-miR-6515-3p, hsa-miR-6516-5p, hsa-miR-655-5p, hsa-miR-656-3p, hsa-miR-658, hsa-miR-660-3p, hsa-miR-661, hsa-miR-663a, hsa-miR-665, hsa-miR-668-3p, hsa-miR-670-3p, hsa-miR-6715a-3p, hsa-miR-6715b-3p, hsa-miR-6715b-5p, hsa-miR-6720-5p, hsa-miR-6721-5p, hsa-miR-6727-3p, hsa-miR-6729-3p, hsa-miR-6730-5p, hsa-miR-6731-3p, hsa-miR-6731-5p, hsa-miR-6732-3p,
hsa-miR-6734-3p, hsa-miR-6735-5p, hsa-miR-6736-3p, hsa-miR-6736-5p, hsa-miR-6737-5p, hsa-miR-6739-3p, hsa-miR-6740-5p, hsa-miR-6741-3p, hsa-miR-6742-3p, hsa-miR-6742-5p, hsa-miR-6744-3p, hsa-miR-6747-3p, hsa-miR-6747-5p, hsa-miR-6748-5p, hsa-miR-6749-3p, hsa-miR-6754-3p, hsa-miR-6756-3p, hsa-miR-6758-5p, hsa-miR-6759-5p, hsa-miR-6760-5p, hsa-miR-6765-3p, hsa-miR-6765-5p, hsa-miR-6769b-3p, hsa-miR-6771-3p, hsa-miR-6772-5p,
hsa-miR-6775-3p, hsa-miR-6776-5p, hsa-miR-6777-5p, hsa-miR-6778-3p, hsa-miR-6778-5p, hsa-miR-6779-5p, hsa-miR-6780a-5p, hsa-miR-6780b-3p, hsa-miR-6785-5p, hsa-miR-6786-3p, hsa-miR-6787-3p, hsa-miR-6787-5p, hsa-miR-6788-5p, hsa-miR-6790-3p, hsa-miR-6790-5p, hsa-miR-6791-5p, hsa-miR-6792-3p, hsa-miR-6792-5p, hsa-miR-6793-3p, hsa-miR-6793-5p, hsa-miR-6796-5p, hsa-miR-6797-3p, hsa-miR-6798-5p, hsa-miR-6799-5p, hsa-miR-6801-3p,
hsa-miR-6801-5p, hsa-miR-6807-3p, hsa-miR-6807-5p, hsa-miR-6808-5p, hsa-miR-6809-3p, hsa-miR-6810-3p, hsa-miR-6810-5p, hsa-miR-6811-3p, hsa-miR-6812-5p, hsa-miR-6813-3p, hsa-miR-6814-5p, hsa-miR-6815-3p, hsa-miR-6818-3p, hsa-miR-6818-5p, hsa-miR-6819-3p, hsa-miR-6819-5p, hsa-miR-6821-3p, hsa-miR-6823-3p, hsa-miR-6825-5p, hsa-miR-6831-5p, hsa-miR-6832-3p, hsa-miR-6832-5p, hsa-miR-6833-5p, hsa-miR-6837-3p, hsa-miR-6840-3p,
hsa-miR-6841-3p, hsa-miR-6843-3p, hsa-miR-6844, hsa-miR-6846-5p, hsa-miR-6848-3p, hsa-miR-6848-5p, hsa-miR-6849-3p, hsa-miR-6851-3p, hsa-miR-6853-5p, hsa-miR-6855-5p, hsa-miR-6856-3p, hsa-miR-6856-5p, hsa-miR-6859-5p, hsa-miR-6860, hsa-miR-6864-3p, hsa-miR-6864-5p, hsa-miR-6866-3p, hsa-miR-6866-5p, hsa-miR-6867-3p, hsa-miR-6867-5p, hsa-miR-6869-5p, hsa-miR-6871-5p, hsa-miR-6873-5p, hsa-miR-6875-5p, hsa-miR-6877-3p,
hsa-miR-6878-3p, hsa-miR-6878-5p, hsa-miR-6879-5p, hsa-miR-6880-3p, hsa-miR-6881-3p, hsa-miR-6883-5p, hsa-miR-6884-5p, hsa-miR-6886-3p, hsa-miR-6889-5p, hsa-miR-6890-3p, hsa-miR-6890-5p, hsa-miR-6891-3p, hsa-miR-6893-5p, hsa-miR-6895-3p, hsa-miR-6895-5p, hsa-miR-7-5p, hsa-miR-7106-5p, hsa-miR-711, hsa-miR-7111-3p, hsa-miR-7113-5p, hsa-miR-7152-5p, hsa-miR-7153-3p, hsa-miR-7153-5p, hsa-miR-7155-5p, hsa-miR-7158-3p,
hsa-miR-7160-5p, hsa-miR-744-3p, hsa-miR-744-5p, hsa-miR-762, hsa-miR-764, hsa-miR-766-3p, hsa-miR-767-3p, hsa-miR-769-5p, hsa-miR-7702, hsa-miR-7703, hsa-miR-7705, hsa-miR-7843-5p, hsa-miR-7845-5p, hsa-miR-7847-3p, hsa-miR-7851-3p, hsa-miR-7976, hsa-miR-7977, hsa-miR-8052, hsa-miR-8054, hsa-miR-8055, hsa-miR-8056, hsa-miR-8059, hsa-miR-8061, hsa-miR-8062, hsa-miR-8063,
hsa-miR-8066, hsa-miR-8067, hsa-miR-8074, hsa-miR-8076, hsa-miR-8081, hsa-miR-8085, hsa-miR-8089, hsa-miR-8485, hsa-miR-873-3p, hsa-miR-875-3p, hsa-miR-877-3p, hsa-miR-887-5p, hsa-miR-888-5p, hsa-miR-889-3p, hsa-miR-889-5p, hsa-miR-9-5p, hsa-miR-924, hsa-miR-92a-1-5p, hsa-miR-92a-2-5p, hsa-miR-92a-3p, hsa-miR-92b-3p, hsa-miR-93-3p, hsa-miR-93-5p, hsa-miR-933, hsa-miR-935,
hsa-miR-936, hsa-miR-937-5p, hsa-miR-938, hsa-miR-939-3p, hsa-miR-940, hsa-miR-941, hsa-miR-943, hsa-miR-95-5p, hsa-miR-96-3p, hsa-miR-98-5p
